Organism: Mus musculus
Source: Gene Ontology annotations
Aspect: biological process
Evidence codes: IC inferred by curator; IEA electronic annotation; IMP mutant phenotype; ISO sequence orthology

Genes annotated directly (11):
- Pmp22 (peripheral myelin protein 22): acts upstream of or within, IMP PMID:16436605
- Dnajb13 (DnaJ heat shock protein family (Hsp40) member B13): involved in, IC PMID:36417862
- Rsph3b (radial spoke 3B homolog (Chlamydomonas)): involved in, IC PMID:34871179
- Rsph6a (radial spoke head 6 homolog A (Chlamydomonas)): involved in, IC PMID:36417862
- Iqub (IQ motif and ubiquitin domain containing): involved in, IMP PMID:36355624; IMP PMID:36417862; IEA; ISO
- Nme5 (NME/NM23 family member 5): involved in, IC PMID:36417862
- Rsph1 (radial spoke head 1 homolog (Chlamydomonas)): involved in, IC PMID:36417862
- Rsph14 (radial spoke head homolog 14 (Chlamydomonas)): involved in, IC PMID:36417862
- Dydc1 (DPY30 domain containing 1): involved in, IC PMID:36417862
- Rsph9 (radial spoke head 9 homolog (Chlamydomonas)): involved in, IC PMID:36417862
- Ropn1l (ropporin 1-like): involved in, IC PMID:36417862

GO term: mating
The pairwise union of individuals for the purpose of sexual reproduction, ultimately resulting in the formation of zygotes.
Identifier: GO:0007618
Parent terms: is a multi-organism reproductive process; part of sexual reproduction
